Organism: Homo sapiens
Source: ChEA3 tissue library, ovary
Content: genes co-expressed with the factor in samples of this tissue

Co-expressed genes (300):
GATA6 TMX4 GATA4 PEG3 KIF13B ALDH3A2 CDC14B DPYD SORBS2 SIMC1 ACSS3 ALAD FLRT2 TMEM150C SCARB1 MBOAT4 GREB1 DHCR24 ADPRH SMARCA1 CCDC69 SCD TAB3 PCSK6 CHST3
KLHL4 HSD11B1 OCRL ZNF189 SLC47A1 PCNX1 CUL4B MGARP ZFAND5 APPL2 STAR HMGCR PRKAR2B CTD-2104P17.1 DPYSL3 ECE1 SLC46A3 NUDT16 RP11-1113L8.2 RHOU MAP3K5 RP11-815D16.1 AADAC RPL17P46 INHA
PWWP3B ATP1A1 NR5A2 EPM2A TMEM37 MCC USP31 PDE7B FHOD3 RP5-1055C14.6 RAB11FIP3 CCKBR AKAP7 KIAA1958 ZEB2 MSMO1 IL6ST FKBP5 PORCN PRKX TMEM229A CYP11A1 TCAF1 SLC6A6 CMAS
USP13 LRRC8A RP11-809N8.5 GASK1B THBS4 ITPR1 TMEM164 DCAF12L2 SPHKAP KLF9 ELOVL5 C2CD2 VPS26B RGL1 ABCA8 MBNL3 VCF1 MEIS3P2 CTB-50E14.5 ELK1 HSD3B2 MYO1B ZNF275 PTGS2 FNDC4
ACP3 LCN9 GLDN PROK1 EPB41L4B CCBE1 HMGCS1 HSD3BP1 MRO PNMA1 ENTPD6 GRB14 TBC1D9B AMOTL1 PXYLP1 REPS1 CYP51A1 ADD1 RTL9 TNFSF11 PER3 ADAMTS9 FAM168A WNK3 HDC
ST3GAL4 RP11-12D5.2 SNRPGP14 MFSD6 SCTR AOC3 SEMA3A SCML2P2 ACSL4 GPC6 RAPGEF4 JCAD ENOX1 TRIM4 MBTPS1 ADORA2BP1 DHCR7 UGP2 LMBR1L NT5C1A RAB20 TRIM35 SUN2 LCT AC013461.1
ITPRID2 ARHGAP18 HIF1A TMEM229B NDFIP1 TOM1L2 AMFR ILDR2 PPM1L CYP51A1P2 PHF10 RTL6 HPCAL4 SDK1 CYP2AB1P MAOA CDK19 ZCCHC14 PHB1P7 WIPF3 GREB1L KCTD3 CD302 ARRDC4 AQP2
TDRP PRKCH PTPRN RP11-96K14.1 PCYT2 FOXO1 KCTD2 BBS12 ARHGAP20 FADS1 GBA2 BNIP3L NKAIN1 PLP1 HSPG2 ARHGAP42 CSDC2 NPTX2 NEK9 CPM RP11-446H18.1 GOLGA6L5P COBLL1 RNF14 SCDP1
SH3BP5 MRAP SERINC3 SYN1 TECRL CTIF KCTD8 PRRG1 NPY5R GAPDHP74 PRKCA HS3ST1 ANO6 PSD3 CMTR1 HS2ST1 BIVM-ERCC5 CITED1 TLN1 CTC-459F4.8 DCAF8L1 CD99L2 ARL5AP3 GNS RP1-206D15.5
JADE1 TRBJ1-6 CLCN6 TNKS PDE8B GIPC2 SLC41A1 RPL29P33 PRKAR1A GADD45G TMEM200A CST2 MPP1 AMDHD1 C3orf36 ZBTB16 NEK7 FOS LSS RPS4XP8 SFRP5 MMD DTX3 PWWP2A RGP1
EXOC6B MTCO1P39 ELAPOR2 MCL1 MOCOS LDLR CSGALNACT1 RP11-764I5.1 GLG1 IVD CDS2 TMEM97 CTA-246H3.8 ABCD3 RP11-498D10.8 RP11-347H15.3 AC069282.6 HSD17B1 PANK3 SCML1 UBE2D3P1 FBXL4 NPY2R AL138706.1 RHOT1
PTPN21 CRISPLD2 RP1-209B5.2 CD99 KLF15 RP11-345P4.6 NTS GRAMD1B ZNF641 FCN3 CITED2 RASD1 RP11-404G16.2 SERINC1 GALNT1 C7 HIF1AP1 FYTTD1P1 FLVCR2 NATD1 FBP1 RNF10 NELL2 CHST7 SETP6

Transcription factor: TEF (TEF transcription factor, PAR bZIP family member)
